Btg1
Mus musculus, miEAA, miRTarBase mature

microRNAs (3):
- mmu-miR-129-5p
- mmu-miR-5101
- mmu-miR-669b-5p
